Organism: Rattus norvegicus
Source: Rat Genome Database disease ontology annotations
Evidence codes: ISO sequence orthology

Genes annotated directly (2):
- Chd7 (chromodomain helicase DNA binding protein 7): ISO from ClinVar PMID:25741868
- Pax6 (paired box 6): ISO from CTD; ISO from OMIM; ISO from ClinVar PMID:10234503

Disease: coloboma of optic nerve
Identifier: DOID:11975
Synonyms: COLOBOMA OF OPTIC DISC; Congenital coloboma of the optic nerve; Morning glory syndrome; Optic nerve coloboma
Parent terms: is a coloboma; is a visual pathway disease
